Set: itga7
Organism: Homo sapiens
Source: Harmonizome dataset GeneRIF Biological Term Annotations
Set type: biological term
Association: gene-biological term associations from literature-supported statements describing functions of genes
Measurement: association by literature curation
integrin, alpha 7. The protein encoded by this gene belongs to the integrin alpha chain family. Integrins are heterodimeric integral membrane proteins composed of an alpha chain and a beta chain. They mediate a wide spectrum of cell-cell and cell-matrix interactions, and thus play a role in cell migration, morphologic development, differentiation, and metastasis. This protein functions as a receptor for the basement membrane protein laminin-1. It is mainly expressed in skeletal and cardiac muscles and may be involved in differentiation and migration processes during myogenesis. Defects in this gene are associated with congenital myopathy. Alternatively spliced transcript variants encoding different isoforms have been noted for this gene. [provided by RefSeq, Feb 2009] (NCBI Entrez Gene Database, 3679)

Genes (3):
- ILK (integrin linked kinase)
- ITGA7 (integrin subunit alpha 7)
- TIMP3 (TIMP metallopeptidase inhibitor 3)
